Organism: Sus scrofa
Source: Gene Ontology annotations
Aspect: biological process
Evidence codes: ISS sequence or structural similarity

Genes annotated directly (1):
- HPRT1 (hypoxanthine phosphoribosyltransferase 1): involved in, ISS

GO term: positive regulation of dopamine metabolic process
Any process that activates or increases the frequency, rate or extent of the chemical reactions and pathways involving dopamine.
Identifier: GO:0045964
Synonyms: positive regulation of dopamine metabolism; up regulation of dopamine metabolic process; up-regulation of dopamine metabolic process; upregulation of dopamine metabolic process
Parent terms: is a positive regulation of amine metabolic process; is a regulation of dopamine metabolic process
Regulates: positively regulates dopamine metabolic process
